SNORD18B (Homo sapiens): relations recorded in curated interaction databases

SNORD18B interacts with TRIM25 (BioGRID) [PMID 29117863].